regulation of sphingolipid biosynthetic process
Drosophila melanogaster, Gene Ontology annotations

Any process that modulates the rate, frequency or extent of sphingolipid biosynthesis. Sphingolipid biosynthesis is the chemical reactions and pathways resulting in the formation of sphingolipids, any of a class of lipids containing the long-chain amine diol sphingosine or a closely related base (a sphingoid).

Identifier: GO:0090153
Parent terms: is a regulation of macromolecule biosynthetic process; is a regulation of cellular component biogenesis; is a regulation of lipid biosynthetic process
Regulates: regulates sphingolipid biosynthetic process
Child terms with annotated genes: positive regulation of sphingolipid biosynthetic process (3); regulation of ceramide biosynthetic process (3)
Aspect: biological process
Evidence codes: IDA direct assay

Genes annotated directly (1):
- iPLA2-VIA (calcium-independent phospholipase A2 VIA): involved in, IDA PMID:29909971

Further genes annotated to more specific terms (3):
- Pex3 (Peroxin 3)
- SMSr (Sphingomyelin synthase related)
- Spt-I (Serine palmitoyltransferase subunit I)
